congenital secretory sodium diarrhea 3
Rattus norvegicus, Alliance of Genome Resources disease annotations

A secretory diarrhea that has material basis in homozygous or compound heterozygous mutation in the SPINT2 gene on chromosome 19q13.

Identifier: DOID:0060781
Synonyms: congenital secretory sodium diarrhea 3, syndromic; congenital secretory sodium diarrhea 3, with or without other congenital anomalies; congenital secretory sodium diarrhoea 3; congenital secretory sodium diarrhoea 3 syndromic; congenital secretory sodium diarrhoea 3 with or without other congenital anomalies; congenital sodium diarrhea
Parent terms: is a secretory diarrhea; is a autosomal recessive disease; is a congenital diarrhea; is a inherited metabolic disorder; is a Multiple Abnormalities
Evidence codes: IEA electronic annotation

Associated genes (1):
- Spint2 (serine peptidase inhibitor, Kunitz type, 2): implicated via orthology, IEA based on SPINT2 (Hsa)
